# HP_XANTHINURIA

Organism: Homo sapiens
Source: MSigDB 2026.2.Hs, Human Phenotype Ontology

Xanthinuria. An increased concentration of xanthine in the urine. [HPO_CONTRIBUTOR:gcarletti]

Members (5):
MOCS1, XDH, MOCS3, MOCS2, MOCOS

Exact source: HP:0010934
